Organism: Mus musculus
Source: TFLink, small- and large-scale evidence

Targets (1):
- Thbd (thrombomodulin)

Transcription factor: Arntl2 (basic helix-loop-helix ARNT like 2)
